# antibacterial humoral response

Organism: Sus scrofa
Source: Gene Ontology annotations
Aspect: biological process
Evidence codes: IBA biological aspect of ancestor; IEA electronic annotation; ISS sequence or structural similarity

An immune response against bacteria mediated through a body fluid. Examples of this process are the antibacterial humoral responses in Mus musculus and Drosophila melanogaster.

Genes annotated directly (4):
- LTF (lactotransferrin): involved in, IEA; ISS; IBA
- RNASE4 (ribonuclease A family member 4): involved in, IEA; ISS
- SLPI (secretory leukocyte peptidase inhibitor): involved in, IEA; ISS; IBA
- BPIFA1 (BPI fold containing family A member 1): involved in, IBA; IEA; ISS

Genes annotated directly: involved in, IBA (33):
- LOC100155267 (histone H2B type 2-F-like)
- ANG (angiogenin)
- H2BC8 (H2B clustered histone 8)
- WAP (whey acidic protein)
- A0A8W4FJA1
- A0A286ZXF4
- A0A8W4FA99
- A0A5G2R2P2
- H2BC5 (H2B clustered histone 5)
- A0A287B8V2
- A0A286ZJZ7
- A0A286ZJL9
- H2BC21 (H2B clustered histone 21)
- INHCA (inhibitor of carbonic anhydrase)
- SPAI-2 (sodium/potassium ATPase inhibitor SPAI-2)
- A0A5G2QXT5
- LOC100512873 (antileukoproteinase)
- WAP-3 (elafin family member)
- WFDC10B (WAP four-disulfide core domain 10B)
- H2BC18 (H2B clustered histone 18)
- H1-3 (H1.3 linker histone, cluster member)
- H2BC26 (H2B clustered histone 26)
- A0A287B396
- A0A5G2RG11
- A0A8W4F8U6
- A0A287AKL9
- TF (transferrin)
- WFDC2 (WAP four-disulfide core domain 2)
- A0A8W4FC15
- A0A5G2RMR0
- WFDC5 (WAP four-disulfide core domain 5)
- PI3 (peptidase inhibitor 3)
- WFDC10AL

Genes annotated directly: involved in, IEA (6):
- PLA2G1B (phospholipase A2 group IB)
- EPX (eosinophil peroxidase)
- PLA2G6 (phospholipase A2 group VI)
- JCHAIN (joining chain of multimeric IgA and IgM)
- DAO (D-amino acid oxidase)
- PXDN (peroxidasin)

Genes annotated directly: involved in, IBA; IEA (4):
- H2BC11 (H2B clustered histone 11)
- LPO (lactoperoxidase)
- RNASE6 (ribonuclease A family member 6)
- IGHM

Further genes annotated to more specific terms (3):
- ELANE (elastase, neutrophil expressed)
- KLK5 (kallikrein related peptidase 5)
- KLK7 (kallikrein related peptidase 7)

Identifier: GO:0019731
Parent terms: is a antimicrobial humoral response; is a defense response to bacterium
Child terms with annotated genes: antibacterial peptide production (3)
